GO term: fatty acid derivative metabolic process
Species: Rattus norvegicus
Database: Gene Ontology annotations
Description: The chemical reactions and pathways involving fatty acid derivative.
Identifier: GO:1901568
Synonyms: fatty acid derivative metabolism
Parent terms: is a lipid metabolic process
Child terms with annotated genes: wax metabolic process (3); fatty-acyl-CoA metabolic process (34); leukotriene B4 metabolic process (5); fatty acid primary amide metabolic process (2); fatty acid derivative catabolic process (30); fatty acid derivative biosynthetic process (27); leukotriene A4 metabolic process (2); fatty alcohol metabolic process (2); lipoxin A4 metabolic process (5); lipoxin B4 metabolic process (2)
Aspect: biological process
Evidence codes: IEA electronic annotation; ISO sequence orthology

Genes annotated directly (2):
- Fabp1 (fatty acid binding protein 1): acts upstream of or within, ISO
- Far1 (fatty acyl CoA reductase 1): involved in, IEA

Further genes annotated to more specific terms (67):
- Abcd1 (ATP binding cassette subfamily D member 1)
- Abhd16a (abhydrolase domain containing 16A, phospholipase)
- Acat1 (acetyl-CoA acetyltransferase 1)
- Acat2 (acetyl-CoA acetyltransferase 2)
- Acot2 (acyl-CoA thioesterase 2)
- Acot7 (acyl-CoA thioesterase 7)
- Acsl1 (acyl-CoA synthetase long-chain family member 1)
- Acsl3 (acyl-CoA synthetase long-chain family member 3)
- Acsl4 (acyl-CoA synthetase long-chain family member 4)
- Acsl5 (acyl-CoA synthetase long-chain family member 5)
- Acsl6 (acyl-CoA synthetase long-chain family member 6)
- Acsm2 (acyl-CoA synthetase medium-chain family member 2)
- Adhfe1 (alcohol dehydrogenase, iron containing, 1)
- Aldh3a2 (aldehyde dehydrogenase 3 family, member A2)
- Alox12 (arachidonate 12-lipoxygenase, 12S type)
- Alox15 (arachidonate 15-lipoxygenase)
- Alox15b (arachidonate 15-lipoxygenase, type B)
- Alox5 (arachidonate 5-lipoxygenase)
- Awat2 (acyl-CoA wax alcohol acyltransferase 2)
- Bckdha (branched chain keto acid dehydrogenase E1 subunit alpha)
- Bckdhb (branched chain keto acid dehydrogenase E1 subunit beta)
- Bmp8a (bone morphogenetic protein 8a)
- Bmp8b (bone morphogenetic protein 8b)
- Cbr1 (carbonyl reductase 1)
- Cbr1l1 (carbonyl reductase 1 like 1)
- Cbr1l2 (carbonyl reductase 1 like 2)
- Ces1f (carboxylesterase 1F)
- Cesl1 (carboxylesterase-like 1)
- Cyp4f1 (cytochrome P450, family 4, subfamily f, polypeptide 1)
- Cyp4f18 (cytochrome P450, family 4, subfamily f, polypeptide 18)
- Cyp4f4 (cytochrome P450, family 4, subfamily f, polypeptide 4)
- Cyp4f40 (cytochrome P450, family 4, subfamily f, polypeptide 40)
- Dbt (dihydrolipoamide branched chain transacylase E2)
- Dgat1 (diacylglycerol O-acyltransferase 1)
- Dgat2 (diacylglycerol O-acyltransferase 2)
- Dld (dihydrolipoamide dehydrogenase)
- Dpep1 (dipeptidase 1)
- Dpep2 (dipeptidase 2)
- Elovl1 (ELOVL fatty acid elongase 1)
- Elovl3 (ELOVL fatty acid elongase 3)
- Elovl4 (ELOVL fatty acid elongase 4)
- Elovl5 (ELOVL fatty acid elongase 5)
- Elovl6 (ELOVL fatty acid elongase 6)
- Elovl7 (ELOVL fatty acid elongase 7)
- Far2 (fatty acyl CoA reductase 2)
- Fitm2 (fat storage-inducing transmembrane protein 2)
- Gcdh (glutaryl-CoA dehydrogenase)
- Ggt1 (gamma-glutamyltransferase 1)
- Ggt5 (gamma-glutamyltransferase 5)
- Hmgcl (3-hydroxy-3-methylglutaryl-CoA lyase)
- Hmgcll1 (3-hydroxy-3-methylglutaryl-CoA lyase like 1)
- Hmgcs2 (3-hydroxy-3-methylglutaryl-CoA synthase 2)
- Hpgd (15-hydroxyprostaglandin dehydrogenase)
- Hsd17b4 (hydroxysteroid (17-beta) dehydrogenase 4)
- Lypla2 (lysophospholipase 2)
- Mmut (methylmalonyl-CoA mutase)
- Nudt19 (nudix hydrolase 19)
- Nudt7 (nudix hydrolase 7)
- Nudt8 (nudix hydrolase 8)
- Oxct1 (3-oxoacid CoA transferase 1)
- Oxct2a (3-oxoacid CoA transferase 2A)
- Oxct2b (3-oxoacid CoA transferase 2B)
- Pam (peptidylglycine alpha-amidating monooxygenase)
- Pecr (peroxisomal trans-2-enoyl-CoA reductase)
- Ptgr1 (prostaglandin reductase 1)
- Slc27a5 (solute carrier family 27 member 5)
- Them5 (thioesterase superfamily member 5)
